# early-onset obesity, adrenal insufficiency, and red hair

Organism: Danio rerio
Source: Alliance of Genome Resources disease annotations
Evidence codes: IEA electronic annotation

A syndrome that is characterized by early-onset obesity due to severe hyperphagia, pigmentary abnormalities, mainly pale skin and red hair, and secondary hypocortisolism and that has material basis in homozygous or compound heterozygous mutation in the POMC gene on chromosome 2p23.

Associated genes (2):
- pomca (proopiomelanocortin a): implicated via orthology, IEA based on POMC (Hsa)
- pomcb (proopiomelanocortin b): implicated via orthology, IEA based on POMC (Hsa)

Identifier: DOID:0051068
Synonyms: OBAIRH; obesity, adrenal insufficiency, and red hair due to POMC deficiency; OBESITY DUE TO PRO-OPIOMELANOCORTIN DEFICIENCY; OBESITY, EARLY-ONSET, WITH ADRENAL INSUFFICIENCY AND RED HAIR; POMC deficiency; POMC-related condition
Parent terms: is a autosomal recessive disease; is a syndrome; is a Adrenal Insufficiency; is a obesity
